Organism: Saccharomyces cerevisiae S288C
Source: Saccharomyces Genome Database phenotype annotations (part 2 of 2)

Genes whose perturbation gives this phenotype, continued:
- VEL1: null, homozygous diploid, systematic mutation set, DEP sensitive mutants are defined as those with a logarithm of fitness coefficient (logFC) < − 0.5 b PMID:35715465
- MIT1: null, homozygous diploid, systematic mutation set, DEP sensitive mutants are defined as those with a logarithm of fitness coefficient (logFC) < − 0.5 b PMID:35715465
- YHI9: null, homozygous diploid, systematic mutation set, DEP sensitive mutants are defined as those with a logarithm of fitness coefficient (logFC) < − 0.5 b PMID:35715465
- ATP17: null, homozygous diploid, systematic mutation set, DEP sensitive mutants are defined as those with a logarithm of fitness coefficient (logFC) < − 0.5 b PMID:35715465
- RMD9: null, homozygous diploid, systematic mutation set, DEP sensitive mutants are defined as those with a logarithm of fitness coefficient (logFC) < − 0.5 b PMID:35715465
- CIR2 (electron-transferring-flavoprotein dehydrogenase): null, homozygous diploid, systematic mutation set, DEP sensitive mutants are defined as those with a logarithm of fitness coefficient (logFC) < − 0.5 b PMID:35715465
- MUK1: null, homozygous diploid, systematic mutation set, DEP sensitive mutants are defined as those with a logarithm of fitness coefficient (logFC) < − 0.5 b PMID:35715465
- ESC2: null, homozygous diploid, systematic mutation set, DEP sensitive mutants are defined as those with a logarithm of fitness coefficient (logFC) < − 0.5 b PMID:35715465
- YCP4: null, homozygous diploid, systematic mutation set, DEP sensitive mutants are defined as those with a logarithm of fitness coefficient (logFC) < − 0.5 b PMID:35715465
- SNA4: null, homozygous diploid, systematic mutation set, DEP sensitive mutants are defined as those with a logarithm of fitness coefficient (logFC) < − 0.5 b PMID:35715465
- RRF1: null, homozygous diploid, systematic mutation set, DEP sensitive mutants are defined as those with a logarithm of fitness coefficient (logFC) < − 0.5 b PMID:35715465
- DCC1: null, homozygous diploid, systematic mutation set, DEP sensitive mutants are defined as those with a logarithm of fitness coefficient (logFC) < − 0.5 b PMID:35715465
- VPS34: null, homozygous diploid, systematic mutation set, DEP sensitive mutants are defined as those with a logarithm of fitness coefficient (logFC) < − 0.5 b PMID:35715465
- SOA1: null, homozygous diploid, systematic mutation set, DEP sensitive mutants are defined as those with a logarithm of fitness coefficient (logFC) < − 0.5 b PMID:35715465
- NMA111: null, homozygous diploid, systematic mutation set, DEP sensitive mutants are defined as those with a logarithm of fitness coefficient (logFC) < − 0.5 b PMID:35715465
- PNS1: null, homozygous diploid, systematic mutation set, DEP sensitive mutants are defined as those with a logarithm of fitness coefficient (logFC) < − 0.5 b PMID:35715465
- OAF3: null, homozygous diploid, systematic mutation set, DEP sensitive mutants are defined as those with a logarithm of fitness coefficient (logFC) < − 0.5 b PMID:35715465
- QCR7: null, homozygous diploid, systematic mutation set, DEP sensitive mutants are defined as those with a logarithm of fitness coefficient (logFC) < − 0.5 b PMID:35715465
- YNL171C: null, homozygous diploid, systematic mutation set, DEP sensitive mutants are defined as those with a logarithm of fitness coefficient (logFC) < − 0.5 b PMID:35715465
- MRPL33: null, homozygous diploid, systematic mutation set, DEP sensitive mutants are defined as those with a logarithm of fitness coefficient (logFC) < − 0.5 b PMID:35715465
- SOL2: null, homozygous diploid, systematic mutation set, DEP sensitive mutants are defined as those with a logarithm of fitness coefficient (logFC) < − 0.5 b PMID:35715465
- SNF1: null, homozygous diploid, systematic mutation set, DEP sensitive mutants are defined as those with a logarithm of fitness coefficient (logFC) < − 0.5 b PMID:35715465
- CIK1: null, homozygous diploid, systematic mutation set, DEP sensitive mutants are defined as those with a logarithm of fitness coefficient (logFC) < − 0.5 b PMID:35715465
- BMT5 (25S rRNA (uracil2634-N3)-methyltransferase): null, homozygous diploid, systematic mutation set, DEP sensitive mutants are defined as those with a logarithm of fitness coefficient (logFC) < − 0.5 b PMID:35715465
- COQ4: null, homozygous diploid, systematic mutation set, DEP sensitive mutants are defined as those with a logarithm of fitness coefficient (logFC) < − 0.5 b PMID:35715465
- MNE1: null, homozygous diploid, systematic mutation set, DEP sensitive mutants are defined as those with a logarithm of fitness coefficient (logFC) < − 0.5 b PMID:35715465
- MRPL7: null, homozygous diploid, systematic mutation set, DEP sensitive mutants are defined as those with a logarithm of fitness coefficient (logFC) < − 0.5 b PMID:35715465
- VID27: null, homozygous diploid, systematic mutation set, DEP sensitive mutants are defined as those with a logarithm of fitness coefficient (logFC) < − 0.5 b PMID:35715465
- PBS2: null, homozygous diploid, systematic mutation set, DEP sensitive mutants are defined as those with a logarithm of fitness coefficient (logFC) < − 0.5 b PMID:35715465
- ATP1: null, homozygous diploid, systematic mutation set, DEP sensitive mutants are defined as those with a logarithm of fitness coefficient (logFC) < − 0.5 b PMID:35715465
- RPL27A: null, homozygous diploid, systematic mutation set, DEP sensitive mutants are defined as those with a logarithm of fitness coefficient (logFC) < − 0.5 b PMID:35715465
- AIM23: null, homozygous diploid, systematic mutation set, DEP sensitive mutants are defined as those with a logarithm of fitness coefficient (logFC) < − 0.5 b PMID:35715465
- RPS17A (40S ribosomal protein eS17 RPS17A): null, homozygous diploid, systematic mutation set, DEP sensitive mutants are defined as those with a logarithm of fitness coefficient (logFC) < − 0.5 b PMID:35715465
- YDR114C (uncharacterized protein): null, homozygous diploid, systematic mutation set, DEP sensitive mutants are defined as those with a logarithm of fitness coefficient (logFC) < − 0.5 b PMID:35715465
- EMC1: null, homozygous diploid, systematic mutation set, DEP sensitive mutants are defined as those with a logarithm of fitness coefficient (logFC) < − 0.5 b PMID:35715465
- ZTA1: null, homozygous diploid, systematic mutation set, DEP sensitive mutants are defined as those with a logarithm of fitness coefficient (logFC) < − 0.5 b PMID:35715465
- YML009C-A: null, homozygous diploid, systematic mutation set, DEP sensitive mutants are defined as those with a logarithm of fitness coefficient (logFC) < − 0.5 b PMID:35715465
- UPF3 (Upf3p): null, homozygous diploid, systematic mutation set, DEP sensitive mutants are defined as those with a logarithm of fitness coefficient (logFC) < − 0.5 b PMID:35715465
- NOP16: null, homozygous diploid, systematic mutation set, DEP sensitive mutants are defined as those with a logarithm of fitness coefficient (logFC) < − 0.5 b PMID:35715465
- FLX1: null, homozygous diploid, systematic mutation set, DEP sensitive mutants are defined as those with a logarithm of fitness coefficient (logFC) < − 0.5 b PMID:35715465
- OTU1: null, homozygous diploid, systematic mutation set, DEP sensitive mutants are defined as those with a logarithm of fitness coefficient (logFC) < − 0.5 b PMID:35715465
- YPL113C: null, homozygous diploid, systematic mutation set, DEP sensitive mutants are defined as those with a logarithm of fitness coefficient (logFC) < − 0.5 b PMID:35715465
- ERG6: null, homozygous diploid, systematic mutation set, DEP sensitive mutants are defined as those with a logarithm of fitness coefficient (logFC) < − 0.5 b PMID:35715465
- SND1: null, homozygous diploid, systematic mutation set, DEP sensitive mutants are defined as those with a logarithm of fitness coefficient (logFC) < − 0.5 b PMID:35715465
- LYS5: null, homozygous diploid, systematic mutation set, DEP sensitive mutants are defined as those with a logarithm of fitness coefficient (logFC) < − 0.5 b PMID:35715465
- YPR059C: null, homozygous diploid, systematic mutation set, DEP sensitive mutants are defined as those with a logarithm of fitness coefficient (logFC) < − 0.5 b PMID:35715465
- NUP84 (Nup84p): null, homozygous diploid, systematic mutation set, DEP sensitive mutants are defined as those with a logarithm of fitness coefficient (logFC) < − 0.5 b PMID:35715465
- GPP1: null, homozygous diploid, systematic mutation set, DEP sensitive mutants are defined as those with a logarithm of fitness coefficient (logFC) < − 0.5 b PMID:35715465
- SPC72: null, homozygous diploid, systematic mutation set, DEP sensitive mutants are defined as those with a logarithm of fitness coefficient (logFC) < − 0.5 b PMID:35715465
- AIM10: null, homozygous diploid, systematic mutation set, DEP sensitive mutants are defined as those with a logarithm of fitness coefficient (logFC) < − 0.5 b PMID:35715465
- RMD8: null, homozygous diploid, systematic mutation set, DEP sensitive mutants are defined as those with a logarithm of fitness coefficient (logFC) < − 0.5 b PMID:35715465
- REX3: null, homozygous diploid, systematic mutation set, DEP sensitive mutants are defined as those with a logarithm of fitness coefficient (logFC) < − 0.5 b PMID:35715465
- RCI37: null, homozygous diploid, systematic mutation set, DEP sensitive mutants are defined as those with a logarithm of fitness coefficient (logFC) < − 0.5 b PMID:35715465
- SIC1: null, homozygous diploid, DEP sensitive mutant validated from large-scale chemogenomic profiling PMID:35715465; null, homozygous diploid, systematic mutation set, DEP sensitive mutants are defined as those with a logarithm of fitness coefficient (logFC) < − 0.5 b PMID:35715465
- YER091C-A: null, homozygous diploid, systematic mutation set, DEP sensitive mutants are defined as those with a logarithm of fitness coefficient (logFC) < − 0.5 b PMID:35715465
- YLR358C: null, homozygous diploid, systematic mutation set, DEP sensitive mutants are defined as those with a logarithm of fitness coefficient (logFC) < − 0.5 b PMID:35715465
- LYS14: null, homozygous diploid, systematic mutation set, DEP sensitive mutants are defined as those with a logarithm of fitness coefficient (logFC) < − 0.5 b PMID:35715465
- RVS161: null, homozygous diploid, systematic mutation set, DEP sensitive mutants are defined as those with a logarithm of fitness coefficient (logFC) < − 0.5 b PMID:35715465
- FLC3: null, homozygous diploid, systematic mutation set, DEP sensitive mutants are defined as those with a logarithm of fitness coefficient (logFC) < − 0.5 b PMID:35715465
- AFT2: null, homozygous diploid, systematic mutation set, DEP sensitive mutants are defined as those with a logarithm of fitness coefficient (logFC) < − 0.5 b PMID:35715465
- SPE3: null, homozygous diploid, systematic mutation set, DEP sensitive mutants are defined as those with a logarithm of fitness coefficient (logFC) < − 0.5 b PMID:35715465
- PRS1: null, homozygous diploid, systematic mutation set, DEP sensitive mutants are defined as those with a logarithm of fitness coefficient (logFC) < − 0.5 b PMID:35715465
- COX18: null, homozygous diploid, systematic mutation set, DEP sensitive mutants are defined as those with a logarithm of fitness coefficient (logFC) < − 0.5 b PMID:35715465
- YOR111W: null, homozygous diploid, systematic mutation set, DEP sensitive mutants are defined as those with a logarithm of fitness coefficient (logFC) < − 0.5 b PMID:35715465
- DIP5: null, homozygous diploid, systematic mutation set, DEP sensitive mutants are defined as those with a logarithm of fitness coefficient (logFC) < − 0.5 b PMID:35715465
- YCR001W: null, homozygous diploid, systematic mutation set, DEP sensitive mutants are defined as those with a logarithm of fitness coefficient (logFC) < − 0.5 b PMID:35715465
- MVP1: null, homozygous diploid, systematic mutation set, DEP sensitive mutants are defined as those with a logarithm of fitness coefficient (logFC) < − 0.5 b PMID:35715465
- RAD5: null, homozygous diploid, systematic mutation set, DEP sensitive mutants are defined as those with a logarithm of fitness coefficient (logFC) < − 0.5 b PMID:35715465
- YNL296W: null, homozygous diploid, systematic mutation set, DEP sensitive mutants are defined as those with a logarithm of fitness coefficient (logFC) < − 0.5 b PMID:35715465
- MAL11: null, homozygous diploid, systematic mutation set, DEP sensitive mutants are defined as those with a logarithm of fitness coefficient (logFC) < − 0.5 b PMID:35715465
- COX7: null, homozygous diploid, systematic mutation set, DEP sensitive mutants are defined as those with a logarithm of fitness coefficient (logFC) < − 0.5 b PMID:35715465
- SPG3: null, homozygous diploid, systematic mutation set, DEP sensitive mutants are defined as those with a logarithm of fitness coefficient (logFC) < − 0.5 b PMID:35715465
- EXO1: null, homozygous diploid, systematic mutation set, DEP sensitive mutants are defined as those with a logarithm of fitness coefficient (logFC) < − 0.5 b PMID:35715465
- YOL153C: null, homozygous diploid, systematic mutation set, DEP sensitive mutants are defined as those with a logarithm of fitness coefficient (logFC) < − 0.5 b PMID:35715465
- RTP1 (Rtp1p): null, homozygous diploid, systematic mutation set, DEP sensitive mutants are defined as those with a logarithm of fitness coefficient (logFC) < − 0.5 b PMID:35715465
- RRD1: null, homozygous diploid, systematic mutation set, DEP sensitive mutants are defined as those with a logarithm of fitness coefficient (logFC) < − 0.5 b PMID:35715465
- CCZ1: null, homozygous diploid, systematic mutation set, DEP sensitive mutants are defined as those with a logarithm of fitness coefficient (logFC) < − 0.5 b PMID:35715465
- TRP5: null, homozygous diploid, DEP sensitive mutant validated from large-scale chemogenomic profiling PMID:35715465; null, homozygous diploid, systematic mutation set, DEP sensitive mutants are defined as those with a logarithm of fitness coefficient (logFC) < − 0.5 b PMID:35715465
- IRC19: null, homozygous diploid, systematic mutation set, DEP sensitive mutants are defined as those with a logarithm of fitness coefficient (logFC) < − 0.5 b PMID:35715465
- OPI6: null, homozygous diploid, systematic mutation set, DEP sensitive mutants are defined as those with a logarithm of fitness coefficient (logFC) < − 0.5 b PMID:35715465
- YNR021W (uncharacterized protein): null, homozygous diploid, systematic mutation set, DEP sensitive mutants are defined as those with a logarithm of fitness coefficient (logFC) < − 0.5 b PMID:35715465
- PAU17: null, homozygous diploid, systematic mutation set, DEP sensitive mutants are defined as those with a logarithm of fitness coefficient (logFC) < − 0.5 b PMID:35715465
- ATP23: null, homozygous diploid, systematic mutation set, DEP sensitive mutants are defined as those with a logarithm of fitness coefficient (logFC) < − 0.5 b PMID:35715465
- PEX34: null, homozygous diploid, systematic mutation set, DEP sensitive mutants are defined as those with a logarithm of fitness coefficient (logFC) < − 0.5 b PMID:35715465
- YDR433W: null, homozygous diploid, systematic mutation set, DEP sensitive mutants are defined as those with a logarithm of fitness coefficient (logFC) < − 0.5 b PMID:35715465
- DFG10: null, homozygous diploid, systematic mutation set, DEP sensitive mutants are defined as those with a logarithm of fitness coefficient (logFC) < − 0.5 b PMID:35715465
- SDT1: null, homozygous diploid, systematic mutation set, DEP sensitive mutants are defined as those with a logarithm of fitness coefficient (logFC) < − 0.5 b PMID:35715465
- YCL046W: null, homozygous diploid, systematic mutation set, DEP sensitive mutants are defined as those with a logarithm of fitness coefficient (logFC) < − 0.5 b PMID:35715465
- TEX1: null, homozygous diploid, systematic mutation set, DEP sensitive mutants are defined as those with a logarithm of fitness coefficient (logFC) < − 0.5 b PMID:35715465
- VMA22: null, homozygous diploid, systematic mutation set, DEP sensitive mutants are defined as those with a logarithm of fitness coefficient (logFC) < − 0.5 b PMID:35715465
- GCN4: null, homozygous diploid, systematic mutation set, DEP sensitive mutants are defined as those with a logarithm of fitness coefficient (logFC) < − 0.5 b PMID:35715465
- ARN2: null, homozygous diploid, systematic mutation set, DEP sensitive mutants are defined as those with a logarithm of fitness coefficient (logFC) < − 0.5 b PMID:35715465
- CRD1: null, homozygous diploid, systematic mutation set, DEP sensitive mutants are defined as those with a logarithm of fitness coefficient (logFC) < − 0.5 b PMID:35715465
- MND2: null, homozygous diploid, systematic mutation set, DEP sensitive mutants are defined as those with a logarithm of fitness coefficient (logFC) < − 0.5 b PMID:35715465
- CWC27: null, homozygous diploid, systematic mutation set, DEP sensitive mutants are defined as those with a logarithm of fitness coefficient (logFC) < − 0.5 b PMID:35715465
- YNL203C: null, homozygous diploid, systematic mutation set, DEP sensitive mutants are defined as those with a logarithm of fitness coefficient (logFC) < − 0.5 b PMID:35715465
- RSO55: null, homozygous diploid, systematic mutation set, DEP sensitive mutants are defined as those with a logarithm of fitness coefficient (logFC) < − 0.5 b PMID:35715465
- MLS1: null, homozygous diploid, systematic mutation set, DEP sensitive mutants are defined as those with a logarithm of fitness coefficient (logFC) < − 0.5 b PMID:35715465
- VPS55: null, homozygous diploid, systematic mutation set, DEP sensitive mutants are defined as those with a logarithm of fitness coefficient (logFC) < − 0.5 b PMID:35715465
- RMT2: null, homozygous diploid, systematic mutation set, DEP sensitive mutants are defined as those with a logarithm of fitness coefficient (logFC) < − 0.5 b PMID:35715465
- BUD31: null, homozygous diploid, systematic mutation set, DEP sensitive mutants are defined as those with a logarithm of fitness coefficient (logFC) < − 0.5 b PMID:35715465
- HIS4: null, homozygous diploid, systematic mutation set, DEP sensitive mutants are defined as those with a logarithm of fitness coefficient (logFC) < − 0.5 b PMID:35715465
- UPA2: null, homozygous diploid, systematic mutation set, DEP sensitive mutants are defined as those with a logarithm of fitness coefficient (logFC) < − 0.5 b PMID:35715465
- SWI3: null, homozygous diploid, systematic mutation set, DEP sensitive mutants are defined as those with a logarithm of fitness coefficient (logFC) < − 0.5 b PMID:35715465
- VMA1: null, homozygous diploid, systematic mutation set, DEP sensitive mutants are defined as those with a logarithm of fitness coefficient (logFC) < − 0.5 b PMID:35715465
- MDM12: null, homozygous diploid, systematic mutation set, DEP sensitive mutants are defined as those with a logarithm of fitness coefficient (logFC) < − 0.5 b PMID:35715465
- VPS4 (AAA family ATPase VPS4): null, homozygous diploid, systematic mutation set, DEP sensitive mutants are defined as those with a logarithm of fitness coefficient (logFC) < − 0.5 b PMID:35715465
- PIB2: null, homozygous diploid, systematic mutation set, DEP sensitive mutants are defined as those with a logarithm of fitness coefficient (logFC) < − 0.5 b PMID:35715465
- NGG1: null, homozygous diploid, systematic mutation set, DEP sensitive mutants are defined as those with a logarithm of fitness coefficient (logFC) < − 0.5 b PMID:35715465
- MRE11: null, homozygous diploid, systematic mutation set, DEP sensitive mutants are defined as those with a logarithm of fitness coefficient (logFC) < − 0.5 b PMID:35715465
- SWD1: null, homozygous diploid, systematic mutation set, DEP sensitive mutants are defined as those with a logarithm of fitness coefficient (logFC) < − 0.5 b PMID:35715465
- TKL2 (transketolase TKL2): null, homozygous diploid, systematic mutation set, DEP sensitive mutants are defined as those with a logarithm of fitness coefficient (logFC) < − 0.5 b PMID:35715465
- YDR008C: null, homozygous diploid, systematic mutation set, DEP sensitive mutants are defined as those with a logarithm of fitness coefficient (logFC) < − 0.5 b PMID:35715465
- PIM1: null, homozygous diploid, systematic mutation set, DEP sensitive mutants are defined as those with a logarithm of fitness coefficient (logFC) < − 0.5 b PMID:35715465
- STE2: null, homozygous diploid, systematic mutation set, DEP sensitive mutants are defined as those with a logarithm of fitness coefficient (logFC) < − 0.5 b PMID:35715465
- VBA2: null, homozygous diploid, systematic mutation set, DEP sensitive mutants are defined as those with a logarithm of fitness coefficient (logFC) < − 0.5 b PMID:35715465
- YPS1: null, homozygous diploid, systematic mutation set, DEP sensitive mutants are defined as those with a logarithm of fitness coefficient (logFC) < − 0.5 b PMID:35715465
- RDI1: null, homozygous diploid, systematic mutation set, DEP sensitive mutants are defined as those with a logarithm of fitness coefficient (logFC) < − 0.5 b PMID:35715465
- YNR005C: null, homozygous diploid, systematic mutation set, DEP sensitive mutants are defined as those with a logarithm of fitness coefficient (logFC) < − 0.5 b PMID:35715465
- RRG9: null, homozygous diploid, systematic mutation set, DEP sensitive mutants are defined as those with a logarithm of fitness coefficient (logFC) < − 0.5 b PMID:35715465
- YCL042W: null, homozygous diploid, systematic mutation set, DEP sensitive mutants are defined as those with a logarithm of fitness coefficient (logFC) < − 0.5 b PMID:35715465
- HNT1: null, homozygous diploid, systematic mutation set, DEP sensitive mutants are defined as those with a logarithm of fitness coefficient (logFC) < − 0.5 b PMID:35715465
- PCI8: null, homozygous diploid, systematic mutation set, DEP sensitive mutants are defined as those with a logarithm of fitness coefficient (logFC) < − 0.5 b PMID:35715465
- IRC4: null, homozygous diploid, systematic mutation set, DEP sensitive mutants are defined as those with a logarithm of fitness coefficient (logFC) < − 0.5 b PMID:35715465
- STP1: null, homozygous diploid, DEP sensitive mutant validated from large-scale chemogenomic profiling PMID:35715465; null, homozygous diploid, systematic mutation set, DEP sensitive mutants are defined as those with a logarithm of fitness coefficient (logFC) < − 0.5 b PMID:35715465
- ADK2: null, homozygous diploid, systematic mutation set, DEP sensitive mutants are defined as those with a logarithm of fitness coefficient (logFC) < − 0.5 b PMID:35715465
- BCS1: null, homozygous diploid, systematic mutation set, DEP sensitive mutants are defined as those with a logarithm of fitness coefficient (logFC) < − 0.5 b PMID:35715465
- CNM67: null, homozygous diploid, systematic mutation set, DEP sensitive mutants are defined as those with a logarithm of fitness coefficient (logFC) < − 0.5 b PMID:35715465
- BAR1: null, homozygous diploid, systematic mutation set, DEP sensitive mutants are defined as those with a logarithm of fitness coefficient (logFC) < − 0.5 b PMID:35715465
- MSM1 (methionine--tRNA ligase MSM1): null, homozygous diploid, systematic mutation set, DEP sensitive mutants are defined as those with a logarithm of fitness coefficient (logFC) < − 0.5 b PMID:35715465
- CIM1: null, homozygous diploid, systematic mutation set, DEP sensitive mutants are defined as those with a logarithm of fitness coefficient (logFC) < − 0.5 b PMID:35715465
- SLS1: null, homozygous diploid, systematic mutation set, DEP sensitive mutants are defined as those with a logarithm of fitness coefficient (logFC) < − 0.5 b PMID:35715465
- YLR297W: null, homozygous diploid, systematic mutation set, DEP sensitive mutants are defined as those with a logarithm of fitness coefficient (logFC) < − 0.5 b PMID:35715465
- MMS4: null, homozygous diploid, systematic mutation set, DEP sensitive mutants are defined as those with a logarithm of fitness coefficient (logFC) < − 0.5 b PMID:35715465
- CAP2: null, homozygous diploid, systematic mutation set, DEP sensitive mutants are defined as those with a logarithm of fitness coefficient (logFC) < − 0.5 b PMID:35715465
- ECM3 (putative ATPase ECM3): null, homozygous diploid, systematic mutation set, DEP sensitive mutants are defined as those with a logarithm of fitness coefficient (logFC) < − 0.5 b PMID:35715465
- ARO2: null, homozygous diploid, systematic mutation set, DEP sensitive mutants are defined as those with a logarithm of fitness coefficient (logFC) < − 0.5 b PMID:35715465
- HXT3: null, homozygous diploid, systematic mutation set, DEP sensitive mutants are defined as those with a logarithm of fitness coefficient (logFC) < − 0.5 b PMID:35715465
- OM45: null, homozygous diploid, systematic mutation set, DEP sensitive mutants are defined as those with a logarithm of fitness coefficient (logFC) < − 0.5 b PMID:35715465
- TRP3 (bifunctional anthranilate synthase/indole-3-glycerol-phosphate synthase): null, homozygous diploid, systematic mutation set, DEP sensitive mutants are defined as those with a logarithm of fitness coefficient (logFC) < − 0.5 b PMID:35715465
- HSL1: null, homozygous diploid, systematic mutation set, DEP sensitive mutants are defined as those with a logarithm of fitness coefficient (logFC) < − 0.5 b PMID:35715465
- MRPL37: null, homozygous diploid, systematic mutation set, DEP sensitive mutants are defined as those with a logarithm of fitness coefficient (logFC) < − 0.5 b PMID:35715465
- RPS1A: null, homozygous diploid, systematic mutation set, DEP sensitive mutants are defined as those with a logarithm of fitness coefficient (logFC) < − 0.5 b PMID:35715465
- HNT3: null, homozygous diploid, systematic mutation set, DEP sensitive mutants are defined as those with a logarithm of fitness coefficient (logFC) < − 0.5 b PMID:35715465
- HCR1: null, homozygous diploid, systematic mutation set, DEP sensitive mutants are defined as those with a logarithm of fitness coefficient (logFC) < − 0.5 b PMID:35715465
- ARC18: null, homozygous diploid, systematic mutation set, DEP sensitive mutants are defined as those with a logarithm of fitness coefficient (logFC) < − 0.5 b PMID:35715465
- RGA2: null, homozygous diploid, systematic mutation set, DEP sensitive mutants are defined as those with a logarithm of fitness coefficient (logFC) < − 0.5 b PMID:35715465
- MUM2: null, homozygous diploid, systematic mutation set, DEP sensitive mutants are defined as those with a logarithm of fitness coefficient (logFC) < − 0.5 b PMID:35715465
- SYM1: null, homozygous diploid, systematic mutation set, DEP sensitive mutants are defined as those with a logarithm of fitness coefficient (logFC) < − 0.5 b PMID:35715465
- YNL018C (uncharacterized protein): null, homozygous diploid, systematic mutation set, DEP sensitive mutants are defined as those with a logarithm of fitness coefficient (logFC) < − 0.5 b PMID:35715465

Phenotype: resistance to chemicals: decreased (diethyl phthalate)
Parent terms: is a resistance to chemicals: decreased
